Organism: Homo sapiens
Source: Alliance of Genome Resources disease annotations
Evidence codes: IAGP association of genotype and phenotype; IEA electronic annotation

Associated genes (3):
- PRKDC (protein kinase, DNA-activated, catalytic subunit): implicated via orthology, IEA based on Prkdc (Mmu)
- RAG1 (recombination activating 1): implicated, IAGP
- RAG2 (recombination activating 2): implicated, IAGP | implicated via orthology, IEA based on Rag2 (Mmu)

Disease: severe combined immunodeficiency, autosomal recessive, T cell-negative, B cell-negative, NK cell-positive
A severe combined immunodeficiency characterized by being T cell-negative, B cell-negative and natural killer cell-positive and that has material basis in mutation in the RAG1 and RAG2 genes on chromosome 11p12.
Identifier: DOID:0090013
Synonyms: ATYPICAL SEVERE COMBINED IMMUNODEFICIENCY DUE TO COMPLETE RAG1/2 DEFICIENCY; SCID due to complete RAG1-2 deficiency; SCID, T Cell-Negative, B Cell-Negative, NK Cell-Positive; severe combined immunodeficiency, B cell-negative; severe combined immunodeficiency disease, autosomal, T cell-negative, B cell-negative, NK cell-positive; severe combined immunodeficiency due to complete RAG1-2 deficiency
Parent terms: is a autosomal recessive disease; is a severe combined immunodeficiency
